negative regulation of innate immune response
Macaca mulatta, Gene Ontology annotations

Any process that stops, prevents, or reduces the frequency, rate or extent of the innate immune response.

Identifier: GO:0045824
Synonyms: down regulation of innate immune response; down-regulation of innate immune response; downregulation of innate immune response
Parent terms: is a negative regulation of response to biotic stimulus; is a negative regulation of defense response; is a negative regulation of response to external stimulus; is a regulation of innate immune response; is a negative regulation of immune response
Regulates: negatively regulates innate immune response
Child terms with annotated genes: negative regulation of complement activation, lectin pathway (1); negative regulation of natural killer cell mediated immunity (17); negative regulation of complement activation, alternative pathway (1); negative regulation of respiratory burst involved in inflammatory response (2); negative regulation of response to type II interferon (4); negative regulation of type I interferon-mediated signaling pathway (17); negative regulation of antifungal innate immune response (2)
Aspect: biological process
Evidence codes: IBA biological aspect of ancestor; IEA electronic annotation; ISS sequence or structural similarity

Genes annotated directly (2):
- TNFAIP3 (TNF alpha induced protein 3): involved in, IBA; IEA
- TYRO3 (TYRO3 protein tyrosine kinase): involved in, IEA; ISS

Genes annotated directly: involved in, IEA (23):
CEP63 SFN MUL1 DRD2 GRN ATG5 ATG12 PTPN6 NLRP4 LYAR TRIM21 USP38 DDX39A YWHAZ NMI ZDHHC18 PARP1 DHX58 TREX1 DTX4 IFI16 IRAK3 HAVCR2

Genes annotated directly: involved in, IBA (4):
NLRC3 CACTIN ACOD1 TRAFD1

Further genes annotated to more specific terms (39):
- NLRC5 (NLR family CARD domain containing 5)
- NECTIN4 (nectin cell adhesion molecule 4)
- GIGYF2 (GRB10 interacting GYF protein 2)
- DCST1 (DC-STAMP domain containing 1)
- OAS3 (2'-5'-oligoadenylate synthetase 3)
- INPP5D (inositol polyphosphate-5-phosphatase D)
- SAMHD1 (SAM and HD domain containing deoxynucleoside triphosphate triphosphohydrolase 1)
- FAM3A (FAM3 metabolism regulating signaling molecule A)
- TIGIT (T cell immunoreceptor with Ig and ITIM domains)
- INS (insulin)
- OAS1 (2'-5'-oligoadenylate synthetase 1)
- MAMU-E (major histocompatibility complex, class I, E)
- KLRD1 (killer cell lectin like receptor D1)
- USP18 (ubiquitin specific peptidase 18)
- GRB2 (growth factor receptor bound protein 2)
- METTL3 (methyltransferase 3, N6-adenosine-methyltransferase complex catalytic subunit)
- SERPINB9 (serpin family B member 9)
- ARRB2 (arrestin beta 2)
- NECTIN2 (nectin cell adhesion molecule 2)
- STAT2 (signal transducer and activator of transcription 2)
- PTPN2 (protein tyrosine phosphatase non-receptor type 2)
- TTLL12 (tubulin tyrosine ligase like 12)
- KLRC1 (killer cell lectin like receptor C1)
- USP15 (ubiquitin specific peptidase 15)
- MMP12 (matrix metallopeptidase 12)
- EIF4E2 (eukaryotic translation initiation factor 4E family member 2)
- ISG15 (ISG15 ubiquitin like modifier)
- PVR (PVR cell adhesion molecule)
- SERPING1 (serpin family G member 1)
- OTOP1 (otopetrin 1)
- LILRB1 (leukocyte immunoglobulin like receptor B1)
- CLEC12B (C-type lectin domain family 12 member B)
- PARP14 (poly(ADP-ribose) polymerase family member 14)
- YTHDF2 (YTH N6-methyladenosine RNA binding protein F2)
- ARG1 (arginase 1)
- MAMU-F (major histocompatibility complex, class I, F)
- LOC714190 (poliovirus receptor homolog)
- TGFB1 (transforming growth factor beta 1)
- VSIG4 (V-set and immunoglobulin domain containing 4)
